Compound: EDIFOLIGIDE
Species: Homo sapiens
Database: DGIdb

Targets (8):
- E2F1 (E2F transcription factor 1): inhibitor; ChEMBL
- E2F2 (E2F transcription factor 2): inhibitor; ChEMBL
- E2F3 (E2F transcription factor 3): inhibitor; ChEMBL
- E2F4 (E2F transcription factor 4): inhibitor; ChEMBL
- E2F5 (E2F transcription factor 5): inhibitor; ChEMBL
- E2F6 (E2F transcription factor 6): inhibitor; ChEMBL
- E2F7 (E2F transcription factor 7): inhibitor; ChEMBL
- E2F8 (E2F transcription factor 8): inhibitor; ChEMBL
